Organism: Mus musculus
Source: MSigDB 2026.2.Mm, GO cellular component

Members (5):
- Osbpl9 (oxysterol binding protein-like 9)
- Osbpl11 (oxysterol binding protein-like 11)
- Osbpl8 (oxysterol binding protein-like 8)
- Osbpl5 (oxysterol binding protein-like 5)
- Osbpl10 (oxysterol binding protein-like 10)

Gene set: GOCC_INTERMEMBRANE_LIPID_TRANSPORTER_COMPLEX
intermembrane lipid transporter complex
Exact source: GO:7770015
